Child attention deficit disorder
Homo sapiens, DisGeNET, all sources

UMLS: C0004269
Class: Disease or Syndrome

Score below 0.1, mostly text-mined (26):
- PTEN (phosphatase and tensin homolog)
- AKT1 (AKT serine/threonine kinase 1)
- APOE (apolipoprotein E)
- CD38 (CD38 molecule)
- CSF2 (colony stimulating factor 2)
- IL2 (interleukin 2)
- INS (insulin)
- ITPA (inosine triphosphatase)
- LAIR1 (leukocyte associated immunoglobulin like receptor 1)
- LAMC2 (laminin subunit gamma 2)
- MECP2 (methyl-CpG binding protein 2)
- SERPINA1 (serpin family A member 1)
- PIK3CA (phosphatidylinositol-4,5-bisphosphate 3-kinase catalytic subunit alpha)
- PIK3CB (phosphatidylinositol-4,5-bisphosphate 3-kinase catalytic subunit beta)
- PIK3CD (phosphatidylinositol-4,5-bisphosphate 3-kinase catalytic subunit delta)
- PIK3CG (phosphatidylinositol-4,5-bisphosphate 3-kinase catalytic subunit gamma)
- ZMYM2 (zinc finger MYM-type containing 2)
- SMUG1 (single-strand-selective monofunctional uracil-DNA glycosylase 1)
- IGHV3OR16-7 (immunoglobulin heavy variable 3/OR16-7 (pseudogene))
- IGHV3-69-1 (immunoglobulin heavy variable 3-69-1 (pseudogene))
- NTPCR (nucleoside-triphosphatase, cancer-related)
- C9orf72 (C9orf72-SMCR8 complex subunit)
- LOC390714
- LOC102723407 (immunoglobulin heavy variable 4-38-2-like)
- LOC102724971 (putative V-set and immunoglobulin domain-containing-like protein IGHV4OR15-8)
- LOC105379528
